# diabetes mellitus type ii; diabetes mellitus, insulin-dependent; diabetes mellitus, type 1; diabetes mellitus, type 2

Organism: Homo sapiens
Source: Harmonizome dataset GAD Gene-Disease Associations
Set type: disease
Association: gene-disease associations curated from genetic association studies
Measurement: genetic association by data aggregation from genome-wide association and other genetic association studies

disease cluster belonging to disease group metabolic (Genetic Association Database)

Genes (10):
CCR5, CTLA4, HLA-DQA1, HLA-DQB1, HLA-DRB1, HNF1A, HNF1B, INS, PTPN22, TCF7L2
